microRNA set: ATAD2B
Species: Homo sapiens
Database: miEAA, miRTarBase mature

microRNAs (9):
- hsa-miR-1269a
- hsa-miR-1269b
- hsa-miR-150-5p
- hsa-miR-186-3p
- hsa-miR-21-5p
- hsa-miR-26b-5p
- hsa-miR-4529-3p
- hsa-miR-5009-5p
- hsa-miR-8058
